Organism: Homo sapiens
Source: LncTarD

Negatively regulated targets (1):
- ATB: Non-small cell lung cancer, cell proliferation(+);cell metastasis(+);cell migration(+);cell invasion(+); PMID 32092085

Regulator (lncRNA or gene): miR-141-3p
